Organism: Homo sapiens
Source: ChEA3 tissue library, lymphatic
Content: genes co-expressed with the factor in samples of this tissue

Co-expressed genes (300):
RP11-274B21.2, MLYCD, MATN1, GTF2IP12, ZNF785, INCA1, PDPK2P, CCDC200, RP11-384K6.6, AF011889.5, ZBTB45, CCDC180, SDHAP1, RP11-458D21.5, GFOD3P, PPP1R9B, NBPF12, LRRC37BP1, HLA-L, FBXO24, NBPF11, TRIM17, RBBP4P2, NPPA, FDPSP7,
MICE, PDZK1P1, SPNS1, OR5BK1P, RP11-104G3.2, RP11-505K9.4, BANP, RP11-949J7.8, LBX2, AC010547.9, C6orf47, JRK, MNT, STRIP1, CCDC150P1, LASP1NB, BMS1P4, AC005154.7, ALX3, POLR1HASP, RP11-50E11.2, ABHD16A, RP11-763B22.3, RP11-146B14.1, AC016582.2,
AC004381.8, GPR79P, RPL23AP87, ZFP90, RP11-382B18.5, PFN1P3, RP11-453E17.3, RP11-894J14.5, RP1-283E3.4, RP11-574K11.31, LINC00680, TMEM102, PFN1P6, RRN3P2, KCTD11, CPT2, E2F4, RP11-574E24.3, ANKRD18CP, ANKRD20A5P, RPL23AP34, SMURF2P1, CATSPERZ, LINC01347, CTD-2666L21.1,
RP11-108M9.5, PDPR, C16orf82, CSPG4P10, CD99P1, XX-FW81066F1.2, AC009120.3, RP11-343C2.7, RP11-402G3.3, RP11-23J9.7, TMEM191A, RP11-262H14.11, CAPN3, ZNF550, INHCAP, TIMM23B, RP11-295P9.13, TRGV1, SEPTIN14P19, RNY4P13, RAB28P5, PARGP1, PPP1R2P1, RPS21P4, PDPK1,
VPS11, TUBA3E, CCDC196, IL9RP3, CST13P, PFN1P8, RP11-177B4.1, AC093642.5, CH17-472G23.2, TMEM191C, RP11-23J9.6, RP11-106M3.2, CXorf51B, RP13-33H18.1, RP11-111F5.5, RP11-504P24.3, TPTE, MRPL35P3, SERGEF, GAPDHS, AC007875.2, ESRRAP2, PMM2, XXBAC-BPG32J3.20, TUBA3C,
RP11-55J15.2, PFN1P4, POLDIP2, GLUD1P2, KCNJ13, HCG27, BEND3P3, CSPG4P5, RP11-353N4.5, RP5-937E21.8, RP11-141C7.2, SEC22B, RP11-43F13.1, DEFB109B, ACYP2, SLC71A3P, RP11-402G3.5, RP3-465N24.5, ST3GAL1P1, RP11-795F19.5, EIF4ENIF1, SLC68A1, ATE1OSP, GANC, ZCCHC18,
HSFY2, DEFB109D, RP11-1223D19.1, PKD1L3, ALG1L2, GS1-259H13.13, CROCCP2, RP11-756A22.7, ZNF154, RAB3A, LA16C-306E5.2, PRB3, TRPC5OS, NEURL4, AC005779.2, RP11-69H7.2, NOL12, SULT1A2, H2BC1, AC000095.12, ZNF710, ZBTB45P1, SUGT1P1, TSSK1B, GCSHP3,
RP11-690I21.3, ULK4P2, DET1, RP11-403I13.9, LRRC37A6P, PPP1R2B, RP11-407P15.1, NUPR2, AC025263.3, BMS1P7, THTPA, TRGV2, RP3-461F17.3, RP11-128B16.5, RP11-403I13.4, LINC00674, ADAM7, RP11-392E22.5, ZNF705EP, RP11-236F9.2, RP11-84A14.6, HCG22, ZNF761, RP11-123K3.4, ADAM20P1,
CSPG4P11, RP11-6L6.2, ADRB3, CSNK1G1, TSTD3P, GNRHR, RP3-511B24.5, NBPF1, ZNRF2P2, RPL23AP53, BRD3OS, DEXI, RP11-6B6.3, WASHC2EP, NKX6-2, RP11-74M13.5, RP11-27I1.4, ZNF518A, PSPC1P1, FER1L5, PPP1R2, AC007272.3, GFER, AC096579.13, MMP24,
SCAMP1, OR2C3, ZSWIM8, SMIM2, PDXDC1, RP4-614O4.11, SRP54-AS1, RP11-686G8.1, CTD-2547E10.6, FIGNL2, R3HDM2, RP11-343C2.9, RFX4, RP11-369J21.13, BMS1, FAM187A, PRSS51, RP11-1277A3.2, RP11-697N18.3, KRTAP5-2, CFAP99, SLC30A5, RP11-100G15.12, TMED6, RP11-322N21.2,
CASP8AP2, RP11-475I24.9, TEX21P, FAM86B3P, RP11-231C14.6, AGAP5, RP1-172N19.1, CCDC197, AGAP12P, AC010980.2, RP11-244E17.1, RASA4DP, AC068279.3, DCP1A, CTD-2313N18.7, RFPL3S, PLGLB1, NKAPP1, FAM231D, LRRC7, TMC3, STPG4, FAM236A, CCDC192, ZBED1,
TPTE2P2, NUTM2D, TMEM191B, NRN1L, RP11-303G3.6, RP11-249L12.1, PRM2, ENPP7P1, OR2A1, CYP4F25P, PGBD4P3, ERVK3-1, FAM238A, GOLGA8M, CDIPTOSP, RNASE11, C11orf97, BMS1P3, AC213203.1, OR7E38P, ZDHHC4, CR848007.2, BET1L, RP11-495P10.10, TRIM26BP

Transcription factor: ZFP41 (ZFP41 zinc finger protein)
